Malpighian tubule main body primordium
Drosophila melanogaster, FlyBase phenotype annotations (phenotypic class, or the anatomical structure affected)

A(n) primordium that develops into some embryonic posterior Malpighian tubule. It develops from some Malpighian tubule primordium.

Identifier: FBbt:00005501
Parent terms: is a developing embryonic structure; is a primordium; is a posterior ectoderm derivative; part of late extended germ band embryo; part of dorsal closure embryo

Genes whose perturbation gives this phenotype (1):
- rols (rolling pebbles): rols<5a> PMID:16169193; rols<EP3330> PMID:16169193; rols<XX117> PMID:16169193
